Transcription factor: RXRG (retinoid X receptor gamma)
Species: Homo sapiens
Database: DoRothEA, low-confidence levels D and E
Confidence scale: A (highest, curated) to E (lowest, predicted from motifs or co-expression)

Confidence E, positive mode of regulation (1105):
NPC1, CHLSN, AKIRIN1, HEPACAM, TSPAN7, TYMP, PLIN5, NAALADL1, HYLS1, CBS, RPL34, PINK1, STRA8, MRPS28, DOK6, GFAP, SMOC2, AKAP19, COL21A1, SLC25A6, EML1, LMO3, ISG15, MEF2B, IGSF11,
MEIS2, TNNI2, RABGAP1L, ARFGAP2, NACAD, TMA7, KCNMB4, ZNF618, CSNK2B, RAB3IP, ARHGEF6, C1QTNF3, ENTPD2, B9D1, LHX9, SPHK2, ZCWPW1, APOA5, NAALADL2, CHD3, CAND1, CDC14A, CPED1, OLFML1, GAB4,
IRX6, PUS1, PTGDR2, ARSA, TEX30, ANXA11, SLCO1C1, ALG14, PLAC9, NDRG4, VTCN1, RIPOR1, EFEMP2, MSRB2, SERP2, ST6GALNAC5, KRT27, GRIP2, SORCS2, IER2, GSC2, SLC25A35, CADM1, TCEAL7, ACBD3,
CERS2, HMCN1, TMEM35A, SP110, EMC10, TCEAL5, QSOX2, NFE2L2, MEGF10, DUSP15, EPB41L1, PDE4C, HK3, C4orf46, CYGB, FBLN1, HMGCLL1, CDC6, CPQ, MARCHF10, CMBL, SZT2, GNG2, GCC2, VEGFD,
ELL2, NTF3, ZNF280A, PCBP4, CPLANE1, FOXD3, PSG2, CLUH, BMPER, RAB11FIP2, CDON, NKAIN4, LIN54, NYAP1, PCK1, RSAD2, ADGRF3, HIF3A, IFNA8, ESRRA, BAALC, ATP6V1A, NOVA1, SLITRK2, YJEFN3,
NCALD, FAT3, LTBP4, DCLK1, TPPP3, DEFA3, TK2, MUCL3, DGKB, RIT1, COL5A1, LAMA4, RAVER1, AK4, CCDC71, PCDH9, NDP, SIGIRR, OGN, TBCE, ZIC4, SP6, AK5, RNF14, GRINA,
EDNRA, GPR153, PARP12, TMEM239, CBLB, CIT, ARMH1, ADGRB3, HEPH, FOXP1, WDR72, NAT14, KDSR, FXYD2, FBLIM1, SIGLEC15, AP1M1, CAMK2A, NLGN3, LSAMP, NDUFS1, XKR4, PAM16, FREM1, TBC1D22A,
CACNA1D, DCX, PLPP7, MBD6, PDGFRL, SEMA3C, SCARA3, IFTAP, OSBPL10, CYS1, PPP1R12B, INSC, IQANK1, NHEJ1, CACNA2D4, QRSL1, CCDC51, DRC2, RIMBP2, SLC6A1, TUBA3C, SLC35F1, HYI, SUPT20H, CELSR3,
COL14A1, RBM41, MATN2, ARHGAP25, SLITRK5, NCAM2, NOSTRIN, CYP4F11, TPCN1, CRISPLD1, ASXL1, LCA5L, ISOC1, OR4F6, MTARC2, NUDT7, NAALAD2, EFL1, CRYGN, OR1Q1, PLEKHB1, ATP10B, SPTBN1, CDH6, FOSL1,
PRR3, SLC11A2, SLC23A3, DENND2A, CLEC3B, CLEC11A, DAB1, PRAG1, LGALS1, SAXO2, TPTE2, LOXL3, FAM149A, MTAP, HERC6, ZBTB40, MMP11, AGPS, ABCC11, IGFL4, LCE3A, KMT5A, SCN4B, DDO, THY1,
CARD14, LRRTM4, THAP7, OVGP1, TRAPPC2L, ABHD14A, NPIPB3, ANK1, MAOB, RET, DLST, SNRPF, PRICKLE2, RBP2, EHMT2, SORBS1, MDM2, CAVIN3, SLC22A31, IRGQ, FAM181B, KCTD9, B3GLCT, ITGB4, MTA1,
RCOR2, OR51T1, ARSL, ZFR, BNC2, VCP, LAMP5, EHMT1, OAF, ANG, ATP1A1, ATPAF1, NRP1, PKNOX2, RNF208, IFT140, SLC27A5, NTRK2, DNAH3, FRK, RNF212, EXTL1, COBL, ABTB1, RPH3A,
MTIF3, C1QTNF2, SULT1E1, CBLC, RYR2, TMC5, ART5, FGF12, ASPA, EEF1B2, NFXL1, TNN, LGI4, TLL2, OLFM2, PAQR4, CREB3L3, NMNAT3, CLIC5, GAPVD1, OSBPL5, ICAM2, NID2, TLCD2, DPY19L1,
SHFL, PGM1, PEX10, MRPL11, B4GALNT4, STC2, CHMP4B, BAZ1B, SH3BP2, PPP2R2A, ENHO, NFE2, MMD2, ARVCF, CADM2, COQ5, WDR59, POLK, SENP1, HDAC11, GALNT16, JAM2, HOXA6, KIRREL3, DDAH2,
ADGRA2, TMEM255A, GRB14, RHOJ, ARHGAP15, FAM180B, SMARCD1, MATN4, COX4I2, SLC12A8, NDUFS6, MMP15, TMEM100, RND2, TMCC2, RAB9B, CAPN11, ACVR1B, ANOS1, NIM1K, CTNNA2, SNCAIP, PON3, ADAM23, RPL27,
CFAP91, VWA5B1, C1QTNF7, PIWIL1, KRTAP19-6, PPP2R2B, UBL5, SHBG, FPR2, CMTM5, DPT, SGCG, EMG1, PHF5A, GRIK2, KCNH4, SCN2B, PARVB, DNAH7, TTLL1, BSDC1, SRCIN1, JPH3, NDUFA3, H2BC11,
IGSF1, CETN2, PMEPA1, SLIT2, EPS8L2, LYSMD4, USP37, IGDCC4, PDK3, TRO, RGS3, ZNF385D, EHBP1, CAST, ASIC1, CDC50B, MEOX2, NR2F1, FBXL6, SMPD3, TNFSF12, SIGLEC12, IL17D, GAMT, FAM131B,
MLN, ADAMTS16, TMEM130, ARHGEF2, BCHE, BRSK1, PKIA, LINGO1, SPPL2B, FAM135B, TTLL6, CNTN2, PRIMA1, AFAP1L2, MTUS1, SRCAP, ANGPTL4, INTS9, ARHGEF4, LRRC20, KIF6, EDA, KY, CUBN, PTHLH,
RELT, ZNF513, SCARA5, MAP3K11, POU6F2, CHCHD10, SNCA, DLC1, EGFLAM, HNMT, EFS, TRAM1L1, NEXN, PSMD7, KHDRBS3, MAP3K19, PLEKHA6, NBPF20, ZNF205, SFRP2, LRRTM1, CLRN3, TCTA, CREB3, SOX10,
CNTN1, CARMIL3, TSPAN11, APOC3, SOSTDC1, FAM170A, LYSMD2, SLFN13, ABCB4, ASPRV1, LRRC4C, SEMA6C, SPARC, VPS54, ANO4, IFI44L, NDNF, H2BW1, C10orf105, KRT5, CCDC125, SELENBP1, SKA2, MYOT, LTF,
RASAL3, CORO2B, WNT2B, OGFR, GLP2R, CC2D2A, MCRIP1, PLCB1, POLR2E, DZIP1, NEK2, SLC49A3, USP48, NDN, ALG1L1P, ABCC8, CYREN, SLITRK6, MSLN, FKBP9, ACOX2, GLRX2, POLRMT, PLEKHA7, ABCA2,
MET, DOK1, ZNF681, RASGRF1, ZNF12, PGPEP1L, SHPRH, PCDHB16, ETV1, RNASE4, TAF2, INHBC, NT5M, SEMA3B, TNXB, PCDH7, AGA, IFI6, AP1B1, ADAMTS12, BRWD1, SYNGR4, SEPTIN4, IQCN, DEFA1,
PRDX4, KRT222, LRRC75A, ZEB2, CBLIF, ASPN, NRXN3, THBS4, FAM219A, PCSK2, DMRT2, C4A, TMEM71, APLNR, F2RL3, PLCH1, GHR, TRHDE, ZSWIM4, CTNNA3, CXCL12, TRPC5, VAT1L, SYT14, ALKBH7,
MISO1, SLC25A53, MRC2, ERCC6, ANKRD23, SP140L, FXYD6, FXYD1, CAV3, RPL32, POLR2F, OAZ2, SCN7A, EXOC3L4, SLC2A13, TTI1, SH3KBP1, GPER1, GRPEL1, FBXW10B, PPP1R1A, NRN1, CHRM3, UNKL, PTPRN2,
NDUFA13, IL1R2, IGF2, BICDL2, LIMS2, L1CAM, SKIDA1, MLH1, FLRT1, EPHX1, ZNF575, FOCAD, CDH19, FAM177B, USP54, SCNM1, MIR1915HG, SLC25A20, AWAT1, EPHA5, SMYD5, MAP3K15, DIABLO, ADCY2, IL34,
MRGPRE, COPS6, IFI44, NMNAT2, FHL1, MAPK10, EXOC7, ADAMTSL2, PAK4, LSM7, PPP3CB, EPB41L2, CFAP61, MED8, ASTN2, ALPK1, ZSWIM3, SORCS3, TRIL, HHIPL1, B4GALNT1, COL9A1, PSME1, DBH, C2orf66,
AVIL, NOL7, ADAM8, TMOD2, CACNB1, HEPACAM2, SHC4, AIMP2, CYP26B1, SLC25A22, KANK4, FAM178B, SEMA6D, HNF4A, DENND4C, PPP4R3A, APOM, CPT1C, NTNG1, SPSB4, PI16, SIRT2, RNF125, ATP6V0E2, METRN,
UBA7, HTRA2, MYT1L, YIF1B, MRPS15, KLC1, PDE1C, NRXN1, H2AC11, STK24, SPATA33, SH3BGR, SCAMP1, DNM3, ZSCAN5A, CDIPT, ALG12, CDK3, SLC7A8, CCDC3, SLC24A1, CHIT1, REEP2, IQSEC3, PRKAR1B,
RPRD1B, TM6SF2, COL15A1, RELN, FGF9, CNOT9, PLP1, NAA50, MROH2B, MAGEL2, CCDC80, GSN, TXNL1, ARHGDIG, TSPAN18, CCDC88B, PRSS35, ATP11C, HSPB6, TOP1MT, ABHD1, SPACA4, NMUR1, MMP17, HMBOX1,
MOV10L1, ADAM33, CHL1, CCRL2, HCFC1R1, MGMT, DTX3, FRMD5, LRRTM3, LDB3, TAOK3, FIGN, GJB6, CARD10, NR2C1, KCNC4, BST1, RBKS, ITM2C, FRRS1L, PLAAT5, VPS26B, SYTL2, ADH1A, SERPINA12,
BTBD19, TUBB2B, PRDM16, STN1, GRIN2A, CEP85, ARK2C, DCTN1, ALPK3, GABRA2, MGAT4C, SEC24C, PRRG3, STX18, SLC5A7, GPR37L1, ASB9, ENOX1, CCNL2, CACYBP, HSPA12A, NREP, LRRN4CL, ERBB3, MYLK,
CD81, DHX8, QDPR, ADAMTSL3, ATP2B1, AUP1, TMEM53, EMILIN3, VPS41, GRIK3, NFKBID, LMTK1, TNRC6A, OR8B2, PDE5A, DEPDC5, C1orf198, DUSP26, C4B_2, COL28A1, TNNT2, ABCA8, KIAA1755, KCNA2, GARIN1B,
SLC16A12, GLT8D2, OR10A2, ANK3, IGSF23, GDA, EFCC1, ECRG4, PRKCZ, TGM1, PHACTR2, PPFIBP2, GFRA2, SON, BEX1, LRRC55, CPNE1, SEL1L3, HOXA4, COX7A1, ZNF536, SSC5D, KAZALD1, RPS7, GPM6B,
DHX35, TAGLN, LSMEM2, NR2F2, PRSS16, ZNF764, NXPH4, RAB11FIP4, LRRC37B, RNF220, CAPN6, ZSWIM1, RANBP1, GAS2L3, PTCH2, UBE2D4, PFKFB3, TSSK6, NDUFAF7, IFIT1, NAA40, CD248, CERS1, FAIM2, MACROH2A1,
SEPTIN9, RASGEF1C, JAKMIP1, SLC16A5, RARRES2, HSD17B6, ZNF785, DNAH10, MIDEAS, RPS3A, CHD9, EBF2, SORCS1, SCRN3, ORC5, PRKACA, PPIL6, KCNIP1, F10, ANTXR1, IL18R1, ITGA10, ACOT8, CADM3, PAX6,
PYGM, CHST9, FAM229B, COXFA4L2, ITIH5, COPZ2, HSD17B8, ZMYM2, SOCS5, RGS22, SPMIP5, PDZD4, TMEM225, SPSB1, FOXS1, SELENOI, SNX32, NELFE, PLPPR4, CHADL, EBF3, NTM, REM1, GNAS, ACE,
EFR3B, TIMD4, AIG1, GAS7, GPR158, ACTMAP, CENPI, ARHGAP21, CLSPN, ELMO2, CYP1A1, FNBP1, PRRT1, ENPP3, RBM47, TMEM119, TCEA3, NANOS3, HOXC10, TAPBP, UGT1A9, KCNN3, GFRA3, SYP, DNAJA2,
PMP2, CCDC146, HAS2, BHLHA15, TJP2, SLCO1A2, SGCD, ZNF423, COLEC11, ATP1B2, ERRFI1, NPC1L1, BEAN1, KIAA1614, RTKN2, DCLK3, KDM6B, SPACA6, TUT4, SERPINI1, CD34, DRD1, MYOC, ACO2, DRC10,
CALM1, SCN9A, SLC4A4, SLC9A6, ADCYAP1R1, RFLNA, NAV3, IFI35, FLT4, SEMA5B, OSCAR, KCNJ12, FGF1, PRDM1, FNDC5, CPNE2, PRKCSH, ATP2A3, C3orf18, UCHL1, NKAIN2, ARMH4, MYO15A, OSBPL2, RNF44,
PRRG1, ARID1B, CEP126, MATCAP2, TMIE, TEX11, ATAT1, ISLR2, ZNF567, SPX, SCUBE2, AHSG, WFIKKN2, MFAP4, MITF, ATP2B2, PON1, FGF14, NPIPB13, GRIN2B, TNKS2, GMNN, MINDY4, FAM78B, PARD3B,
CNTFR, PMS2, SLC1A7, GNL1, LRG1, PKP4, TBC1D3F, ARHGEF40, HTRA1, RGS11, SGMS2, BCAT2, TTYH1, LRIG1, ESRRG, CRHBP, CRABP2, SEC61G, AP2A2, OPCML, TTLL12, SLC22A17, IRF8, EPHA3, B4GAT1,
FAM171A1, RNF183, MPZ, RANBP17, RIMS2, PMFBP1, SCN11A, ARHGAP4, CSTB, FOLR2, PTN, TMEM126A, ARL6IP6, ALK, CTXND1, ENTPD3, NT5DC1, BABAM2, SACK1H, TM2D3, KATNBL1, FABP3, MAP3K6, CHN2, SEC16A,
GPR87, FGF13, RBFOX3, ADRA2A, ANGPTL7, SPEG, FAM43B, HCST, AP4E1, S100B, STAG3, STK11, SPATS1, CDYL, GNG11, EPHX4, ZNF768, LRRC4B, ATP1A2, GRAMD4, IL27RA, SSUH2, SHISA9, GPR108, COL9A3,
IL13, DIPK1C, PRSS54, SNRPA, FAM162B, ART3, GSTM5, ZNF747, ADD3, BOC, TEPSIN, MAMSTR, USP7, SMIM43, TRMT2A, ST6GALNAC2, ECM2, POPDC3, CRHR1, SEMA6A, ANK2, MLIP, CACNG7, MED29, UBE2R2,
PRSS36, GPANK1, OLFML2A, MYL2, NPIPB5
